Organism: Rattus norvegicus
Source: Alliance of Genome Resources disease annotations
Evidence codes: IEA electronic annotation

Associated genes (1):
- Kif1a (kinesin family member 1A): implicated via orthology, IEA based on KIF1A (Hsa), Kif1a (Mmu)

Disease: hereditary spastic paraplegia 30
A hereditary spastic paraplegia that has material basis in mutation in the KIF1A gene on chromosome 2q37.
Identifier: DOID:0110781
Synonyms: autosomal spastic paraplegia type 30; SPG30
Parent terms: is a autosomal genetic disease; is a hereditary spastic paraplegia
Child terms with annotated genes: hereditary spastic paraplegia 30B (1); hereditary spastic paraplegia 30A (1)
